telomerase activity
Macaca mulatta, Gene Ontology annotations

Catalysis of the reaction: a 2'-deoxyribonucleoside 5'-triphosphate + DNA(n) = diphosphate + DNA(n+1) using an internal RNA template that encodes the telomeric repeat sequence.

Identifier: GO:0003720
Synonyms: telomerase RNA reverse transcriptase activity; telomerase, catalyst
Parent terms: is a RNA-directed DNA polymerase activity
Aspect: molecular function
Evidence codes: IBA biological aspect of ancestor; IEA electronic annotation

Genes annotated directly (5):
- TERF1 (telomeric repeat binding factor 1): contributes to, IBA; IEA
- DKC1 (dyskerin pseudouridine synthase 1): enables, IEA
- TEP1 (telomerase associated protein 1): contributes to, IBA; IEA
- TERT (telomerase reverse transcriptase): enables, IBA; IEA
- TERF2 (telomeric repeat binding factor 2): contributes to, IBA; IEA
